# Haloacid dehalogenase like hydrolase domain containing (HDHD)

Organism: Homo sapiens
Source: HGNC gene groups

References: PMID:7966317.

Members (7):
HDHD2 HDHD3 HDHD5 LHPP NANP PUDP PUDPP1

Identifier: HGNC group 1377
